Gene list: 17S U2 snRNP (human)
Species: Homo sapiens
Database: Enrichr library CORUM
Set type: subunits of a protein complex or assembly
Resource: http://mips.helmholtz-muenchen.de/genre/proj/corum/

Genes (33):
- CHERP (calcium homeostasis endoplasmic reticulum protein)
- DDX46 (DEAD-box helicase 46)
- DHX15 (DEAH-box helicase 15)
- DNAJC8 (DnaJ heat shock protein family (Hsp40) member C8)
- HMG20B (high mobility group 20B)
- HSPD1P4 (heat shock protein family D (Hsp60) member 1 pseudogene 4)
- LOC100129492 (small nuclear ribonucleoprotein Sm D1 pseudogene)
- LOC100130932
- PHF5A (PHD finger protein 5A)
- PUF60 (poly(U) binding splicing factor 60)
- RBM17 (RNA binding motif protein 17)
- SF3A1 (splicing factor 3a subunit 1)
- SF3A2 (splicing factor 3a subunit 2)
- SF3A3 (splicing factor 3a subunit 3)
- SF3B1 (splicing factor 3b subunit 1)
- SF3B2 (splicing factor 3b subunit 2)
- SF3B3 (splicing factor 3b subunit 3)
- SF3B4 (splicing factor 3b subunit 4)
- SF3B5 (splicing factor 3b subunit 5)
- SF3B6 (splicing factor 3b subunit 6)
- SMNDC1 (survival motor neuron domain containing 1)
- SNRPA1 (small nuclear ribonucleoprotein polypeptide A')
- SNRPB (small nuclear ribonucleoprotein polypeptides B and B1)
- SNRPB2 (small nuclear ribonucleoprotein polypeptide B2)
- SNRPD2 (small nuclear ribonucleoprotein D2 polypeptide)
- SNRPD3 (small nuclear ribonucleoprotein D3 polypeptide)
- SNRPE (small nuclear ribonucleoprotein polypeptide E)
- SNRPF (small nuclear ribonucleoprotein polypeptide F)
- SRSF1 (serine and arginine rich splicing factor 1)
- TRAP1 (TNF receptor associated protein 1)
- U2AF1 (U2 small nuclear RNA auxiliary factor 1)
- U2AF2 (U2 small nuclear RNA auxiliary factor 2)
- U2SURP (U2 snRNP associated SURP domain containing)
